Organism: Mus musculus
Source: miEAA, miRTarBase mature

microRNAs (1):
mmu-miR-340-5p

microRNA set: Enpp2
